# Glycolysis

Organism: Rattus norvegicus
Source: PathWhiz, Enrichment Map gene sets
Note: members projected from human orthologs

Genes (12):
- Galm (galactose mutarotase)
- Aldoa (aldolase, fructose-bisphosphate A)
- Gpi (glucose-6-phosphate isomerase)
- Pklr (pyruvate kinase L/R)
- Pfkm (phosphofructokinase, muscle)
- Slc2a2 (solute carrier family 2 member 2)
- Hk2 (hexokinase 2)
- G6pc1 (glucose-6-phosphatase catalytic subunit 1)
- Pgk1 (phosphoglycerate kinase 1)
- Bpgm (bisphosphoglycerate mutase)
- Eno1 (enolase 1)
- Pgam2 (phosphoglycerate mutase 2)

Identifier: PW000146
